Organism: Homo sapiens
Source: Gene Ontology annotations
Aspect: molecular function
Evidence codes: IBA biological aspect of ancestor; IDA direct assay; IEA electronic annotation

Genes annotated directly (4):
- NPY4R2 (neuropeptide Y receptor Y4-2): enables, IBA
- NPY5R (neuropeptide Y receptor Y5): enables, IBA; IEA
- NPY1R (neuropeptide Y receptor Y1): enables, IEA
- NPY4R (neuropeptide Y receptor Y4): enables, IDA PMID:7493937; IDA PMID:7592911; IBA

GO term: pancreatic polypeptide receptor activity
Combining with pancreatic polypeptide PP to initiate a change in cell activity.
Identifier: GO:0001602
Parent terms: is a neuropeptide Y receptor activity
